# SCAP

Organism: Homo sapiens
Source: miEAA, miRTarBase mature

microRNAs (4):
- hsa-miR-10a-5p
- hsa-miR-181b-5p
- hsa-miR-484
- hsa-miR-93-3p
